Organism: Caenorhabditis elegans
Source: WormEnrichr library GO Cellular Component 2018
Set type: genes annotated to a Gene Ontology cellular component

Genes (11):
drr-2, eif-3.H, F27D4.4, gld-4, gls-1, msi-1, pab-1, pab-2, pfd-3, rrf-1, smg-3

Gene list: polysome (GO:0005844)
